# diphthamide deficiency syndrome 2

Organism: Drosophila melanogaster
Source: Alliance of Genome Resources disease annotations
Evidence codes: IEA electronic annotation

A diphthamide deficiency syndrome that has material basis in homozygous or compound heterozygous mutations in the DPH2 gene on chromosome 1p34.1.

Associated genes (1):
- Dph2 (Diphthamide biosynthesis 2): implicated via orthology, IEA based on DPH2 (Hsa)

Identifier: DOID:0070478
Synonyms: DEDSSH2; developmental delay with short stature, dysmorphic facial features, and sparse hair 2
Parent terms: is a diphthamide deficiency syndrome; is a Facies
